Chamaecyparis formosensis: curated Gene Ontology annotations
Source: UniProt-GOA
Evidence codes: IDA direct assay

alpha-pinene biosynthetic process (biological process, GO:0046248)
- Pin (Alpha pinene synthase, chloroplastic): involved in, IDA

cadinene biosynthetic process (biological process, GO:1901928)
- CAD (Sesquiterpene synthase Cad): involved in, IDA

green leaf volatile biosynthetic process (biological process, GO:0010597)
- CAD: involved in, IDA
- Pin: involved in, IDA

monoterpenoid biosynthetic process (biological process, GO:0016099)
- Pin: involved in, IDA

sesquiterpene biosynthetic process (biological process, GO:0051762)
- CAD: involved in, IDA

terpene synthase activity (molecular function, GO:0010333)
- CAD: enables, IDA
- Pin: enables, IDA
